Gene list: prmt8
Species: Homo sapiens
Database: Harmonizome dataset GeneRIF Biological Term Annotations
Description: protein arginine methyltransferase 8. Arginine methylation is a widespread posttranslational modification mediated by arginine methyltransferases, such as PRMT8. Arginine methylation is involved in a number of cellular processes, including DNA repair, RNA transcription, signal transduction, protein compartmentalization, and possibly protein translation (Lee et al., 2005 [PubMed 16051612]).[supplied by OMIM, Mar 2008] (NCBI Entrez Gene Database, 56341)
Set type: biological term
Association: gene-biological term associations from literature-supported statements describing functions of genes
Measurement: association by literature curation

Genes (3):
- FUS (FUS DNA/RNA binding protein)
- PRMT1 (protein arginine methyltransferase 1)
- PRMT8 (protein arginine methyltransferase 8)
